Organism: Aspergillus nidulans FGSC A4
Source: Gene Ontology annotations
Aspect: biological process
Evidence codes: IBA biological aspect of ancestor; IEA electronic annotation

Genes annotated directly (6):
- agm1 (phosphoacetylglucosamine mutase PCM1): involved in, IBA; IEA
- ANIA_00626 (protein ngn22): involved in, IEA
- ANIA_06411 (protein ngn28): involved in, IEA
- ANIA_09094: involved in, IBA
- gfa1 (glutamine--fructose-6-phosphate transaminase (isomerizing) GFA1): involved in, IBA; IEA
- gup1 (glucosamine 6-phosphate N-acetyltransferase): involved in, IEA

GO term: UDP-N-acetylglucosamine biosynthetic process
The chemical reactions and pathways resulting in the formation of UDP-N-acetylglucosamine, a substance composed of N-acetylglucosamine, a common structural unit of oligosaccharides, in glycosidic linkage with uridine diphosphate.
Identifier: GO:0006048
Synonyms: UDP-GlcNAc biosynthesis; UDP-GlcNAc biosynthetic process; UDP-N-acetylglucosamine anabolism; UDP-N-acetylglucosamine biosynthesis; UDP-N-acetylglucosamine formation; UDP-N-acetylglucosamine synthesis
Parent terms: is a UDP-N-acetylglucosamine metabolic process; is a nucleotide-sugar biosynthetic process; is a amino sugar biosynthetic process
